Gene list: BAAT
Species: Homo sapiens
Database: Harmonizome dataset Pathway Commons Protein-Protein Interactions
Description: bile acid CoA:amino acid N-acyltransferase. The protein encoded by this gene is a liver enzyme that catalyzes the transfer of C24 bile acids from the acyl-CoA thioester to either glycine or taurine, the second step in the formation of bile acid-amino acid conjugates. The bile acid conjugates then act as a detergent in the gastrointestinal tract, which enhances lipid and fat-soluble vitamin absorption. Defects in this gene are a cause of familial hypercholanemia (FHCA). Two transcript variants encoding the same protein have been found for this gene. [provided by RefSeq, Jul 2008] (NCBI Entrez Gene Database, 570)
Link: http://www.ncbi.nlm.nih.gov/gene/570
Set type: interacting protein
Association: protein-protein associations from low-throughput or high-throughput protein-protein interaction data
Measurement: association by data aggregation

Genes (2):
- PEX5 (peroxisomal biogenesis factor 5)
- SLC7A11 (solute carrier family 7 member 11)
